Organism: Bos taurus
Source: Gene Ontology annotations
Aspect: biological process
Evidence codes: IBA biological aspect of ancestor; IEA electronic annotation

Genes annotated directly (4):
- DSCC1: involved in, IEA
- NIPBL (NIPBL cohesin loading factor): involved in, IEA
- RB1 (RB transcriptional corepressor 1): involved in, IEA
- MAU2: involved in, IBA; IEA

GO term: maintenance of mitotic sister chromatid cohesion
The process in which the association between sister chromatids of a replicated chromosome is maintained as chromosomes condense, attach to the spindle in a bipolar orientation, and congress to the metaphase plate during a mitotic cell cycle.
Identifier: GO:0034088
Parent terms: is a maintenance of sister chromatid cohesion; part of mitotic sister chromatid cohesion
